# Hereditary Nonpolyposis Colorectal Neoplasms

Organism: Homo sapiens
Source: DisGeNET, all sources
Class: Neoplastic Process

Score 0.3 or more (26):
- MSH2 (mutS homolog 2)
- MLH1 (mutL homolog 1)
- MSH6 (mutS homolog 6)
- PMS2 (PMS1 homolog 2, mismatch repair system component)
- MLH3 (mutL homolog 3)
- EPCAM (epithelial cell adhesion molecule)
- TGFBR2 (transforming growth factor beta receptor 2)
- EXO1 (exonuclease 1)
- APC (APC regulator of Wnt signaling pathway)
- ATM (ATM serine/threonine kinase)
- BARD1 (BRCA1 associated RING domain 1)
- CD44 (CD44 molecule (IN blood group))
- CDH1 (cadherin 1)
- CDKN1B (cyclin dependent kinase inhibitor 1B)
- CTNNA1 (catenin alpha 1)
- EPHX1 (epoxide hydrolase 1)
- MSH3 (mutS homolog 3)
- PTPRJ (protein tyrosine phosphatase receptor type J)
- RPS20 (ribosomal protein S20)
- SMARCA4 (SWI/SNF related BAF chromatin remodeling complex subunit ATPase 4)
- XRCC4 (X-ray repair cross complementing 4)
- CHEK2 (checkpoint kinase 2)
- FAN1 (FANCD2 and FANCI associated nuclease 1)
- SEMA4A (semaphorin 4A)
- NFKBIZ (NFKB inhibitor zeta)
- PALB2 (partner and localizer of BRCA2)

Score 0.1 to 0.3 (1):
FBXO11

Score below 0.1, mostly text-mined (13):
APP, BAX, BRAF, CA9, CASP1, COMT, CYP1A1, CYP17A1, MUC1, MYH11, RNASEL, AURKA, TP53

UMLS: C0009405
